Organism: Saccharomyces cerevisiae
Source: YeastEnrichr library GO Biological Process 2018
Set type: genes annotated to a Gene Ontology biological process

Genes (33):
ARG82, BUD16, BUD17, GPT2, GUT1, INO2, INO4, IPK1, KCS1, MLG1, MUM3, OPI1, PAH1, PDR16, PDR17, PLC1, SCS2, SCS22, SCS3, SCT1, SHB17, SNO1, SNO2, SNO3, SNZ1,
SNZ2, SNZ3, TAZ1, THI80, URA7, URA8, VIP1, YFT2

Set: organophosphate biosynthetic process (GO:0090407)
